Organism: Mus musculus
Source: DoRothEA, low-confidence levels D and E
Confidence scale: A (highest, curated) to E (lowest, predicted from motifs or co-expression)

Confidence D, negative mode of regulation (7):
Ang Ang2 Ang4 Ang5 Ang6 Angptl4 Hsd11b2

Confidence D, positive mode of regulation (34):
Apoa1, Cat, Ccnd1, Ccnd2, Cpt1b, Cpt2, Cyp4a10, Cyp4a30b, Cyp4a31, Cyp4a32, Fcer1a, Gadd45a, Gadd45b, Gadd45g, Hsd11b1, Lipa, Lpl, Med1, Myb, Myc, Nol3, Pdha1, Pdk4, Rela, Sat1,
Scarb1, Sema6b, Serpine1, Sod1, Timp1, Txn1, Ucp2, Ucp3, Vegfa

Transcription factor: Ppard (peroxisome proliferator activator receptor delta)
